Pathway: sorafenib pharmacokinetics pathway
Species: Rattus norvegicus
Database: Rat Genome Database Pathway Ontology annotations
Description: The pathway of processing - absorption, distribution, metabolism or elimination - of sorafenib. The drug was the first oral multikinase inhibitor approved for the treatment of renal cell carcinoma. Genetic variations can result in changes in the availability of the drug.
Identifier: PW:0001108
Parent terms: is a sorafenib drug pathway
Evidence codes: ISO sequence orthology

Genes annotated directly: ISO from SMPDB (15):
Pdia4, Ugt1a9, Cyp3a2, Erp29, Sdf2l1, Hsp90b1, Ppib, Cyp2b3, Pdia2, Pdia6, Cyp2c79, Dnajb11, Ugt1a1, Hspa5, Hyou1
